Organism: Homo sapiens
Source: Harmonizome dataset HMDB Metabolites of Enzymes
Set type: metabolite
Association: protein-metabolite associations by manual literature curation
Measurement: association by literature curation

Genes (80):
PIGS PIP4P1 PISD PREX1 PLTP PIK3C3 PLCH2 PITPNM2 PLCXD3 INPP5D PIP4P2 PLCH1 PTDSS1 PIGN PLCD4 PIK3CD PLSCR1 ATP9A PLCXD1 ATP8B2 ATP11A PTDSS2 PLCB3 ATP8A2 PLSCR5
PLCZ1 PIGO PLCD3 PLCB2 PIGA PLSCR3 PIK3CA PITPNM1 PIGM PITPNM3 PIGB PLSCR2 PLCB1 ATP11C TPTE2 PIGQ PLCG1 PIGV ASAP1 PIGG INPPL1 PIGC ATP11B ATP8B3 PLA1A
PIK3CB PLCD1 PTEN PITPNA ATP8B1 CAVIN2 PIGL PLCXD2 PIGH PLCB4 PLEKHA8 PIGT PIGU ATP10A ACAP1 PIGW ATP10D PLSCR4 PIGZ PITPNC1 PIGF PIGY ATP8A1 PLCG2 PIGX
ATP10B PITPNB PIK3CG ATP8B4 PLCE1

Gene list: PIP[3'](16:0/18:1(9Z))
Link: http://www.hmdb.ca/metabolites/HMDB09925
